# LINC00963 (long independently transcribed non-coding RNA 963)

Organism: Homo sapiens
Source: LncTarD

Positively regulated targets (7):
- CDC5L (cell division cycle 5 like): Gastric cancer, ceRNA(miR-612), cell proliferation(+);cell migration(+);cell invasion(+);apoptosis process(-); PMID 33376349
- ETS1 (ETS proto-oncogene 1, transcription factor): Osteoporosis, ceRNA(miR-760), cell differentiation(+); PMID 34184952
- FN1 (fibronectin 1): Osteosarcoma, ceRNA(miR-204-3p), cell proliferation(+);cell migration(+); PMID 30975024
- HMGA1 (high mobility group AT-hook 1): Breast cancer, ceRNA(miR-625), cell proliferation(+);cell invasion(+);cell migration(+);apoptosis process(-);tumor growth(+);cell metastasis(+);cancer progression(+); PMID 32052688
- NACC1 (nucleus accumbens associated 1): Melanoma, ceRNA(miR-608), cell proliferation(+);cell migration(+);cell invasion(+); PMID 30180950
- PGK1 (phosphoglycerate kinase 1): Lung cancer, interact with protein, cell metastasis(+);AKT/mTOR signaling pathway(+); PMID 28923857
- RAB14 (RAB14, member RAS oncogene family): Esophagus squamous cell carcinoma, ceRNA(miR-214-5p), cell proliferation(+);cell invasion(+);tumor growth(+); PMID 31957829

Negatively regulated targets (1):
- miR-128-3p: Kidney injury, sponge, cell injury(+);JAK2/STAT1 signaling pathway(+);cell cycle(+);apoptosis process(+); PMID 32270599
